Organism: Homo sapiens
Source: Harmonizome dataset GDSC Cell Line Gene Expression Profiles
Set type: cell line
Association: gene-cell line associations by differential expression of gene across cell lines
Measurement: gene expression by microarray

High expression (250):
C3AR1, CLC, PRG2, FCGR3B, PADI4, ARG1, NXT2, HRH4, BPI, EPX, FCAR, HP, SERPINB10, ALAS1, CEBPE, CEACAM8, CYBB, RGS19, TYROBP, SIGLEC5, SMCHD1, CTDP1, PSTPIP2, S100A12, GMIP,
MNDA, HK3, MLC1, CLEC5A, SLC75A1, TSPAN32, PGLYRP1, GFI1, P2RY13, MBD1, RNF24, FCN1, TRAPPC8, IL5RA, LST1, TOR1A, P2RY2, FARSA, SLC19A1, MPO, NCF4, MS4A3, SLC66A2, CLEC4A, DIP,
FCER1G, AIF1, C5AR1, ITGAM, ABRAXAS2, IGSF6, CEACAM4, NCOA4, CFP, CD244, TUBGCP3, IMPACT, PIGB, ATP8B4, GIT2, MSRA, CST7, CSF2RB, GRPEL1, CSF3R, RHOG, FUT4, PLA2G7, CARD9, DEFA4,
PPIH, CEBPA, FCGR1A, TXNL4A, RAD51, NUP50, VPS4B, CAT, RNASE2, P2RY14, RNF138, CNR2, ZNF274, POLQ, HIRA, PRTN3, MFSD1, NUP98, MAPKAPK3, LRP3, FPR1, NOLC1, RPS6KA1, ADPGK, IL18RAP,
IRAK3, MYO1F, QTGAL, ORM1, HIPK1, LYL1, ADSL, GCA, VSIG4, CPA3, CHSY1, MMP9, SLC36A1, TGM5, IER3IP1, BST1, ERI2, TENT5A, RETN, CD33, SSR1, GRK6, LTC4S, NFE2, ELANE,
RIN3, APOBR, FRY, CSGALNACT2, ZDHHC6, RRP8, KCNAB2, APAF1, MAN2B1, ING2, RASSF2, ADGRG3, AZI2, ARPC4, SRPK1, ME2, ZNF516, NXF3, CR1, BNIP2, CFD, NUCB2, RREB1, LIN7A, PLAGL2,
MGAT2, AGTPBP1, ANKRD55, GMPPB, PTPN6, S100A8, MAPK14, AZU1, SRPRB, ARL8B, ACAT2, EAF2, FLI1, ZNF518A, PSMG1, RAB27A, EVI2B, FUT7, DMXL2, PBX2, ERCC5, MEX3C, CCL4, POLE3, ACTR8,
HPD, RNASE3, LILRA2, EBP, TMEM39A, CTSG, PILRA, LCP2, ALOX5AP, CEP57, CLEC7A, KBTBD11, CD4, IGFLR1, SAXO6, IPCEF1, FGR, HSD17B11, PUS1, CNTRL, OLIG2, PRG3, AQP9, ADNP2, MRTFA,
SRP72, CXCR2, GPR183, TRPC2, SLC27A2, CLTCL1, CD302, IL17RA, ARHGAP25, TRIM14, FES, FPR2, MTMR6, ADGRE2, CD14, MFNG, SHCBP1, SEMA4A, FANCI, TGM3, SIGLEC7, MTO1, ZBTB16, MAEA, DAZAP2,
FRAT2, LAIR1, SACM1L, SMG1, RASGRP2, PTPN22, PSTPIP1, TREML2, RPA4, ITGB2, MAN2A2, GPN3, P4HB, SPI1, TRPM2, PTPN2, ARPC3, MSRB1, SEH1L, PTPRE, GCNT1, ZNF350, NSUN3, NUP214, IAPP

Low expression (431):
ABI2, FXR2, DMWD, MEAK7, C4BPB, HABP4, GPC1, TEAD1, RBFOX2, GNG12, ZBTB38, MREG, MOBP, APOC1, SEMA3F, PLCG1, AASS, KIF3A, MYO6, RUSC2, ARMC9, PTMS, SNTB2, POMT2, MBNL2,
AZGP1, GPC4, ITGA2, DYRK1B, TP53, ASAP2, RPS6KA6, PHKA1, DOCK6, RALGPS1, LZTS3, ARHGAP5, GAREM1, MCF2, F2R, CCDC92, HDHD3, SNPH, DTX3, ANXA2P3, MTUS1, TMCC1, PTPN21, PXN, ZNF185,
FLNB, SNTA1, BCAS4, GIPC2, KPNA5, ATP6V1D, CAPRIN2, HHAT, NRSN2, TMEM14A, MAPT, DCLK2, KCNMA1, MAGED2, FZD2, ELOVL6, PMEPA1, OPTN, TJP1, DLGAP4, WFDC2, KANK2, MAPK8IP2, FARP1, RRAS2,
LEPR, PLAAT4, STX2, DNAH7, PALLD, PPFIBP1, KLHL27, CELSR2, MDM4, IQCK, SLC9D1, DNAJB2, SIPA1L1, BMPR2, CHRNB3, PSEN2, SUN1, PHLPP2, ARHGAP12, OBSCN, MRTFB, SEMA3B, DOCK9, OVOL2, CYB561,
SKP1, GNA13, ARL15, DUSP1, TBC1D16, SLC12A2, DNAJC6, PITX2, PLSCR3, PHLDA3, BAG3, PTPN13, CDC42BPB, COQ6, CASKIN2, BCAS3, HAS2, ERBB3, RBPMS, DRC3, CACNB3, CHST3, YWHAE, PSD3, RASSF8,
TBC1D12, SYT13, LRP6, AGAP1, FGF18, DDR1, MIER2, BCAM, ZBTB25, MYT1, IFT140, CSNK1G3, LRRC1, TRAF4, GAS2L1, UTS2, HOXA2, PPP2R5B, CEP164, NFIB, ZNF446, TM4SF4, MFAP5, FBXO31, LDB3,
PECR, STAU1, SGCB, RGS12, FOXD1, RDH11, PDE6C, ABCB9, TTTY2, GIP, P4HA2, RGS20, PFKM, DRC9, PAX4, RAB23, ADAMTS6, SEMA3A, EXT2, PNMA1, TRIM32, TBC1D9, ADGRG1, TACC2, NUAK1,
MYL10, RABAC1, IFT81, PTPN3, PARVA, LARGE1, PJA1, BET1L, SRR, CPNE3, GIPC1, WWC2, TRIM2, GNA11, FSD1, HTR1D, ANXA2, GDF15, FLOT1, CMAHP, BAD, MAST4, WSB2, TFF2, SCHIP1,
ADCY6, ALPL, TBX2, TSPAN15, MLLT11, PPIC, LHX6, CD1C, PSMB6, USP18, RRAGA, PIAS3, DENND4C, HOXA9, DOK4, SLC20A2, SCG2, ZER1, ANXA2P2, VCPIP1, MAP3K9, ABCD4, SARDH, BMP2, MATN3,
TRPM4, SAV1, PPARD, KLHL41, CXADR, POMGNT1, JCAD, FER1L4, RYR1, ADRA1D, TULP3, NSUN7, CAP2, LCAT, SHH, AMBP, EXT1, RASAL2, FKBP10, LRRC49, P3H4, ARVCF, SLC4A4, CCN1, CACNB1,
CDC50B, CASK, ITPR3, ADCK2, PPP2CA, CDK18, EPHB3, LAMA2, VWA1, KLK13, TLL2, PNPLA3, ARHGEF12, PRKCH, GMPR, FAIM, MEP1B, FBXO21, TNFRSF11A, SPR, LOC650293, BICD1, H1-3, PLXNA1, BMPR1A,
PHYH, ARHGEF10L, MEIS1, LTBP1, CHPF, CDKL3, SNX7, PCCA, ITGB8, IGF2BP2, SPATA6, ADAM19, BBS9, HSPB1, FUT8, SPINK1, PAK6, RTN2, PPP1R9A, PIMREG, FADS3, DIPK1A, OR10H1, TRAF5, ARID5B,
SMTN, TUBB2A, OR1G1, ALDH3B2, CTNNA1, EML1, GAB1, RGS9, CAST, IGFBP4, CAMSAP2, GEM, TOX3, RHOC, TTLL7, BDNF, DNMBP, TLE5, TPM1, NEDD4L, PAWR, SEC14L2, GP2, DMD, SLC39A9,
SERPINH1, RAC1, CYP26B1, MAPK4, GALNT4, ZNF484, SH3GLB2, SCGB1A1, DSG1, SPAG11B, PCGF2, PI4K2A, PDK2, RAB11FIP3, MEIS3P1, PCDHGC3, CPE, SNX6, PROC, OBSL1, ATP10B, TNFRSF25, LOC284244, ABHD6, ALDH7A1,
AK1, BPHL, CDC14B, DYNLT1, KLF8, MRAS, TNS3, AICDA, MYO1E, MFAP3L, ODAM, PRSS23, HTR4, AMOT, MPZL1, PON2, TDO2, WASL, CERT1, ITGB6, DMPK, BHMT2, SNX24, LRFN3, BAIAP2,
SSTR2, TBCA, CNMD, MAGI1, CD27, MMP27, GPRC5B, ARL4D, TIAM1, COL4A3, NIPSNAP1, SORBS3, PEA15, KCNK1, MOGAT2, SPATS2, DGKI, CCL18, PLEKHB1, NPY1R, LTBP3, CDR1, EIF2B2, TWSG1, ACAA2,
CYP2B7P, TGFB2, EPB41L1, LSR, TRIM31, GPR39, MEG3, DZIP3, PC, TCEAL1, SLIT3, ACRV1, NOX4, MSH3, ACVR1, KDM4D, EPHA3, ANKRD2, MYBL1, TAL1, HNF1A, NDRG3, CTNND1, DTNA, PCBP4,
TBR1, LEP, ADGRL1, IL6ST, HLA-DOB, PITRM1

Gene list: HL-60
Human acute myeloid leukemia established from the peripheral blood of a 35-year-old woman with acute myeloid leukemia (AML FAB M2) in 1976. (BRENDA Tissue and Enzyme Source Ontology, BTO_0000738)
